# negative regulation of cytokinesis

Organism: Homo sapiens
Source: Harmonizome dataset GO Biological Process Annotations 2015
Set type: biological process

Any process that stops, prevents, or reduces the frequency, rate or extent of the division of the cytoplasm of a cell, and its separation into two daughter cells. (Gene Ontology, GO_0032466)

Genes (7):
- AURKB (aurora kinase B)
- CHMP4C (charged multivesicular body protein 4C)
- E2F7 (E2F transcription factor 7)
- E2F8 (E2F transcription factor 8)
- TEX14 (testis expressed 14, intercellular bridge forming factor)
- VPS4A (vacuolar protein sorting 4 homolog A)
- ZFYVE19 (zinc finger FYVE-type containing 19)

Link: http://amigo.geneontology.org/amigo/term/GO:0032466
